# PMC4860404-Table5.XLSX-MR 3dpi-Table S5-4 DEG Specific For Mouse Rat SCI At 3 Dpi Potentially Regulated By Nfic And Tead4 NR3C2

Organism: Homo sapiens
Source: Enrichr library Rummagene transcription factors
Set type: gene sets mined from supplementary tables of open-access papers
Resource: https://rummagene.com/

Genes (25):
- DDAH1 (dimethylarginine dimethylaminohydrolase 1)
- NEK6 (NIMA related kinase 6)
- TXNRD1 (thioredoxin reductase 1)
- NIBAN2 (niban apoptosis regulator 2)
- RAPGEF5 (Rap guanine nucleotide exchange factor 5)
- CCN2 (cellular communication network factor 2)
- TGM2 (transglutaminase 2)
- TGFBI (transforming growth factor beta induced)
- TNFRSF12A (TNF receptor superfamily member 12A)
- PADI2 (peptidyl arginine deiminase 2)
- IER3 (immediate early response 3)
- RUNX1T1 (RUNX1 partner transcriptional co-repressor 1)
- MAP2K3 (mitogen-activated protein kinase kinase 3)
- GADD45A (growth arrest and DNA damage inducible alpha)
- AXL (AXL receptor tyrosine kinase)
- ITGB2 (integrin subunit beta 2)
- KLF6 (KLF transcription factor 6)
- CAPN2 (calpain 2)
- NT5E (5'-nucleotidase ecto)
- S100A10 (S100 calcium binding protein A10)
- SLC7A11 (solute carrier family 7 member 11)
- RAD23B (RAD23 nucleotide excision repair protein B)
- FNDC3B (fibronectin type III domain containing 3B)
- DGKB (diacylglycerol kinase beta)
- TRIM2 (tripartite motif containing 2)

Study: PMC4860404
